# DLX3 (distal-less homeobox 3)

Organism: Homo sapiens
Source: ChEA3 tissue library, ovary
Content: genes co-expressed with the factor in samples of this tissue

Co-expressed genes (300):
FAM171A2, FAM181A, CASKIN1, PAK4, MAFIP, TPBGL, SUPT5H, PCDHA2, RTN4R, CLIP3, PDK2, SIVA1, CCDC22, AKT2, IRF2BPL, C1QL4, EPN3, VASN, TSSK2, CENPVL3, ARHGEF17, RAB6B, CCDC71, KCNH2, SPSB3,
SLIT1, CABLES2, FOXP4, HS6ST1P1, TCEA2, RPL5P7, TMEM270, PRPF31, LRRC4B, GOLGA2P8, PCDH8, CENPVL1, RP11-141O19.1, EMILIN3, ZBTB12, CNOT3, INTS1, GLIS2, FNDC11, FLRT1, ARMC5, KCNC1, PCGF2, KCNF1, KCNG3,
TSC2, NRG2, ARX, FAM43A, ADORA1, ZIC1, NTHL1, TCF7L1, CACNG4, FOXD4, NOTCH3, LRRTM1, PDZD4, LLGL1, OTOG, PTPN23, RP11-496I2.7, SLC2A10, EPHB3, DLX4, FOXD4L1, CNTFR, TMEM132E, VAX2, DYRK1B,
SEMA5B, GID8, RBMXL3, LHX1, TSEN34, TLE2, TMCC2, GPRC5B, MATN4, RAX2, RP11-476I15.6, NRXN2, MEX3A, MGRN1, NUDT16L1, KCNJ12, NECTIN1, BMP7, ACOT8, PRAF2, DNAAF5, SLC35H1, ZBTB45P1, IGSF9B, ZIC4,
PRKAR1B, NELFA, ALX4, LINGO1, TCF15, ZNF703, RP4-539M6.18, POMGNT2, MEN1, VPREB3, LRPAP1, ADRA2C, ATG101, ST8SIA2, GRK1, SAMD4B, ATP6V0E2, ALK, FIZ1, WDR6, TRAPPC5, INTS15, THAP8, RPTOR, CAMSAP3,
CPNE6, USH1G, EEFSEC, ZNF425, MCM2, INSRR, ROR2, EPHB6, GATD3, CACNA2D2, PDPK2P, ZNF212, SLC5A2, CMTM5, NAA60, MAPK8IP3, CCDC78, ENTREP3, DUSP9, SSPOP, ENHO, FAM117A, DUX4L33, SCARF2, ZNF282,
FBL, RPS21, MED12, ZNF786, SLC29A2, TBL2, RP11-697E2.12, PIANP, PEX10, ZNF687, TNRC18, RHBDD3, CD248, SLC34A1, SELENOV, CD276, USF2, TRIL, FNDC10, THAP4, WNT3A, PDE9A, PRRT4, TTYH3, MED29,
PRRT3, MYADML2, MPP2, SOX11, GPR20, SCN5A, GRM4, ZNF853, CHERP, RP11-216N14.5, WSCD2, NTN3, RP13-395E19.2, VWFP1, B4GALNT4, FOXO3B, TFPT, TECPR2, MAG, PLEKHB1, H1-10, SPATC1L, TBL3, GPR162, ZNF598,
PHF2P2, PPY2P, FAM90A1, C1QTNF4, TUT1, NEK8, RP11-20I23.3, TM7SF2, FAM89B, EBLN1, DVL3, CDH3, RBM42, OOEP, GAS1, RPS16, KCP, CPA1, ZSCAN25, DNPH1, SLC18A3, GRIK5, WNT9A, PRDM11, WFS1,
RPS2P28, ZNF467, RP11-169K16.8, GFRA3, PCDHA1, RPL36P18, ATN1, RP11-736N17.11, MXRA5Y, KCNT1, KCTD21, TMEM39B, SALL2, ZNF618, REEP4, ACVR1B, SRRM3, HSPBP1, HOXD11, TMEM201, SHISA5, PAX2, KCNA5, PRX, RND2,
ACVR2B, RUNDC3A, GRIK4, WDR86, ADCY5, RP11-335E8.1, RP11-69A21.2, SLC7A8, NHLRC4, FAAP20, NELFB, MAMLD1, ZNF648, CHRNA1, TAF4, LRTM2, CDKN1C, TMC4, GLI2, CLPTM1L, MRPS34, DOC2B, RP4-800G7.2, DIPK1B, MMP15,
ZNF358, OR4E1, INSYN1, ERF, FUS, TMEM132A, CPXM1, RP11-8L18.2, RNF208, REM2, SP2, RAB40C, GARS1P1, CRIPAK, SV2B, SYNGR4, HNRNPA3, SPATA2, RIPK4, CHTF18, RPS17P1, WDR24, SERPINH1, SYS1, EMC10
